Organism: Sus scrofa
Source: Gene Ontology annotations
Aspect: biological process
Evidence codes: ISS sequence or structural similarity

Genes annotated directly (1):
- SOX9 (SRY-box transcription factor 9): involved in, ISS

Further genes annotated to more specific terms (1):
SIX2

GO term: somatic stem cell population maintenance
Any process by which an organism retains a population of somatic stem cells, undifferentiated cells in the embryo or adult which can undergo unlimited division and give rise to cell types of the body other than those of the germ-line.
Identifier: GO:0035019
Parent terms: is a stem cell population maintenance
Child terms with annotated genes: mesenchymal stem cell maintenance involved in nephron morphogenesis (1)
